Therapeutic Target Database, clinical trial target

Drugs by highest clinical status
Phase 1/2: AT-GTX-502

Function: Mediates microtubule-dependent, anterograde transport connecting the Golgi network, endosomes, autophagosomes, lysosomes and plasma membrane, and participates in several cellular processes such as regulation of lysosomal pH, lysosome protein degradation, receptor-mediated endocytosis, autophagy, transport of proteins and lipids from the TGN, apoptosis and synaptic transmission (PubMed:10924275, PubMed:18817525, PubMed:18317235, PubMed:22261744, PubMed:15471887, PubMed:20850431). Facilitates the proteins transport from trans-Golgi network (TGN)-to other membrane compartments such as transport of microdomain-associated proteins to the plasma membrane, IGF2R transport to the lysosome where it regulates the CTSD release leading to regulation of CTSD maturation and thereby APP intracellular processing (PubMed:10924275, PubMed:18817525). Moreover regulates CTSD activity in response to osmotic stress (PubMed:23840424, PubMed:28390177). Also binds galactosylceramide and transports it from the trans Golgi to the rafts, which may have immediate and downstream effects on cell survival by modulating ceramide synthesis (PubMed:18317235). At the plasma membrane, regulates actin-dependent events including filopodia formation, cell migration, and pinocytosis through ARF1-CDC42 pathway and also the cytoskeleton organization through interaction with MYH10 and fodrin leading to the regulation of the plasma membrane association of Na+, K+ ATPase complex (PubMed:20850431). Regulates synaptic transmission in the amygdala, hippocampus, and cerebellum through regulation of synaptic vesicles density and their proximity to active zones leading to modulation of short-term plasticity and age-dependent anxious behavior, learning and memory (By similarity). Regulates autophagic vacuoles (AVs) maturation by modulating the trafficking between endocytic and autophagolysosomal/lysosomal compartments, which involves vesicle fusion leading to regulation of degradation process (By similarity). Participates also in cellular homeostasis of compounds such as, water, ions, amino acids, proteins and lipids in several tissue namely in brain and kidney through regulation of their transport and synthesis (PubMed:17482562). {ECO:0000250|UniProtKB:Q61124, ECO:0000269|PubMed:10924275, ECO:0000269|PubMed:15471887, ECO:0000269|PubMed:17482562, ECO:0000269|PubMed:18317235, ECO:0000269|PubMed:18817525, ECO:0000269|PubMed:20850431, ECO:0000269|PubMed:22261744, ECO:0000269|PubMed:23840424, ECO:0000269|PubMed:28390177}.
Synonyms: Batten disease protein; Protein CLN3
Gene: CLN3
Target: Battenin (CLN3)
